Phenotype: Milia
Species: Homo sapiens
Database: Human Phenotype Ontology gene annotations
Description: Presence of multiple small cysts containing keratin (skin protein) and presenting as tiny pearly-white bumps just under the surface of the skin.
Identifier: HP:0001056
Synonyms: Milk spot; Millium cyst
Parent terms: is a Localized skin lesion

Genes with this phenotype in their diseases (20):
- COL17A1 (collagen type XVII alpha 1 chain): Intermediate generalized junctional epidermolysis bullosa (ORPHA:79402, very frequent); Late-onset junctional epidermolysis bullosa (ORPHA:79406); Localized junctional epidermolysis bullosa (ORPHA:251393, very rare)
- COL7A1 (collagen type VII alpha 1 chain): dystrophic epidermolysis bullosa pruriginosa (OMIM:604129); Autosomal recessive generalized dystrophic epidermolysis bullosa, severe form (ORPHA:79408, very frequent); Recessive dystrophic epidermolysis bullosa inversa (ORPHA:79409, frequent); 9 more
- CYLD (CYLD lysine 63 deubiquitinase): Brooke-Spiegler syndrome (OMIM:605041)
- DHRS3 (dehydrogenase/reductase 3): craniosynostosis-scoliosis syndrome (OMIM:621499, 1/1)
- FERMT1 (FERM domain containing kindlin 1): Kindler epidermolysis bullosa (ORPHA:2908, occasional)
- ITGA6 (integrin subunit alpha 6): junctional epidermolysis bullosa with pyloric atresia (OMIM:226730)
- ITGB4 (integrin subunit beta 4): junctional epidermolysis bullosa with pyloric atresia (OMIM:226730); Epidermolysis bullosa simplex with pyloric atresia (ORPHA:158684, occasional); Intermediate generalized junctional epidermolysis bullosa (ORPHA:79402, very frequent); 1 more
- KRT14 (keratin 14): Autosomal recessive generalized epidermolysis bullosa simplex (ORPHA:89838, occasional); epidermolysis bullosa simplex 1A, generalized severe (OMIM:131760); Localized epidermolysis bullosa simplex (ORPHA:79400, very rare); 4 more
- KRT5 (keratin 5): Autosomal recessive generalized epidermolysis bullosa simplex (ORPHA:89838, occasional); epidermolysis bullosa simplex 1A, generalized severe (OMIM:131760); Localized epidermolysis bullosa simplex (ORPHA:79400, very rare); 3 more
- LAMA3 (laminin subunit alpha 3): Intermediate generalized junctional epidermolysis bullosa (ORPHA:79402, very frequent); junctional epidermolysis bullosa Herlitz type (OMIM:226700)
- LAMB3 (laminin subunit beta 3): Intermediate generalized junctional epidermolysis bullosa (ORPHA:79402, very frequent); junctional epidermolysis bullosa Herlitz type (OMIM:226700)
- LAMC2 (laminin subunit gamma 2): Intermediate generalized junctional epidermolysis bullosa (ORPHA:79402, very frequent); junctional epidermolysis bullosa Herlitz type (OMIM:226700)
- LIFR (LIF receptor subunit alpha): Stüve-Wiedemann syndrome 1 (OMIM:601559, 5/12)
- MMP1 (matrix metallopeptidase 1): Autosomal recessive generalized dystrophic epidermolysis bullosa, severe form (ORPHA:79408, very frequent)
- OFD1 (OFD1 centriole and centriolar satellite protein): Orofaciodigital syndrome type 1 (ORPHA:2750, occasional); orofaciodigital syndrome I (OMIM:311200, 4/6)
- PLEC (plectin): junctional epidermolysis bullosa with pyloric atresia (OMIM:226730); epidermolysis bullosa simplex 5B, with muscular dystrophy (OMIM:226670); Epidermolysis bullosa simplex with pyloric atresia (ORPHA:158684, occasional)
- PPOX (protoporphyrinogen oxidase): variegate porphyria, childhood-onset (OMIM:620483, 1/1); Variegate porphyria (ORPHA:79473, occasional)
- PTCH1 (patched 1): basal cell nevus syndrome 1 (OMIM:109400)
- SMARCAD1 (SNF2 related chromatin remodeling ATPase with DExD box 1): BASAN syndrome (OMIM:129200, 8/8); Absence of fingerprints-congenital milia syndrome (ORPHA:1658, very frequent)
- TBC1D32 (TBC1 domain family member 32): orofaciodigital syndrome IX (OMIM:258865)

Genes in whose patients this phenotype was looked for and not seen (1):
- KRT14 : epidermolysis bullosa simplex 1B, generalized intermediate (OMIM:131900, 0/5); epidermolysis bullosa simplex 1C, localized (OMIM:131800, 0/33)
